mmu-miR-6994-3p
Mus musculus, DIANA-TarBase v9

Targets supported by HITS-CLIP (1):
- Stx6 (syntaxin 6)
